# REPS2

Organism: Homo sapiens
Source: Harmonizome dataset Pathway Commons Protein-Protein Interactions
Set type: interacting protein
Association: protein-protein associations from low-throughput or high-throughput protein-protein interaction data
Measurement: association by data aggregation

RALBP1 associated Eps domain containing 2. The product of this gene is part of a protein complex that regulates the endocytosis of growth factor receptors. The encoded protein directly interacts with a GTPase activating protein that functions downstream of the small G protein Ral. Its expression can negatively affect receptor internalization and inhibit growth factor signaling. Multiple transcript variants encoding different isoforms have been found for this gene. [provided by RefSeq, Jul 2008] (NCBI Entrez Gene Database, 9185)

Genes (27):
- SFN (stratifin)
- GRB2 (growth factor receptor bound protein 2)
- YWHAH (tyrosine 3-monooxygenase/tryptophan 5-monooxygenase activation protein eta)
- CCNB1 (cyclin B1)
- NUMB (NUMB endocytic adaptor protein)
- BIN1 (bridging integrator 1)
- TRAPPC2L (trafficking protein particle complex subunit 2L)
- AP2A1 (adaptor related protein complex 2 subunit alpha 1)
- YWHAZ (tyrosine 3-monooxygenase/tryptophan 5-monooxygenase activation protein zeta)
- CDK5RAP2 (CDK5 regulatory subunit associated protein 2)
- SH3GL2 (SH3 domain containing GRB2 like 2, endophilin A1)
- ASAP2 (ArfGAP with SH3 domain, ankyrin repeat and PH domain 2)
- CDK1 (cyclin dependent kinase 1)
- EPS15 (epidermal growth factor receptor pathway substrate 15)
- RALA (RAS like proto-oncogene A)
- ACVR2A (activin A receptor type 2A)
- RELA (RELA proto-oncogene, NF-kB subunit)
- YWHAB (tyrosine 3-monooxygenase/tryptophan 5-monooxygenase activation protein beta)
- SYNJ2BP (synaptojanin 2 binding protein)
- ASAP1 (ArfGAP with SH3 domain, ankyrin repeat and PH domain 1)
- RALBP1 (ralA binding protein 1)
- REPS1 (RALBP1 associated Eps domain containing 1)
- PXN (paxillin)
- RALB (RAS like proto-oncogene B)
- AMPH (amphiphysin)
- EPN1 (epsin 1)
- AR (androgen receptor)

Link: http://www.ncbi.nlm.nih.gov/gene/9185
